Organism: Homo sapiens
Source: Harmonizome
Protein domains predicted for gene products based on sequence similarity to known domain signatures

## Myelin gene regulatory factor
Genes: MYRF

## Aspartate carbamoyltransferase regulatory subunit, C-terminal
Genes: ZBTB49

## Interferon regulatory factor-1/2
Genes: IRF1, IRF2

## SKP1 component, POZ domain
Genes: SKP1, ELOC

## SKP1 component, dimerisation
Genes: SKP1

## Evi1/Prdm16
Genes: MECOM, PRDM16

## Clathrin adaptor, gamma-adaptin, appendage
Genes: AP1G1, AP1G2, AP3B2, GGA1, GGA2, GGA3

## Rudiment single hybrid motif
Genes: ACACA, ACACB, GART, MCCC1, PC, PCCA

## V-ATPase proteolipid subunit C-like domain
Genes: ATP5MC1, ATP5MC2, ATP5MC3, ATP6V0B, ATP6V0C

## cAMP/cGMP-dependent protein kinase
Genes: PRKAR1A, PRKAR1B, PRKAR2A, PRKAR2B, RAPGEF3, RAPGEF4

## Monooxygenase, FAD-binding
Genes: COQ6, KMO, MICAL1, MICAL2, MICAL3

## Sodium/potassium/calcium exchanger
Genes: SLC24A1, SLC24A2, SLC24A3, SLC24A4, SLC24A5

## Mini-chromosome maintenance, conserved site
Genes: MCM2, MCM3, MCM4, MCM5, MCM6, MCM7

## Bax inhibitor 1-related
Genes: FAIM2, GHITM, GRINA, TMBIM1, TMBIM4, TMBIM6

## Dehydrogenase, E1 component
Genes: BCKDHA, DHTKD1, OGDH, OGDHL, PDHA1, PDHA2

## UAA transporter
Genes: SLC35B1, SLC35B2, SLC35B3, SLC35B4

## Proton-dependent oligopeptide transporter family
Genes: SLC15A1, SLC15A2, SLC15A3, SLC15A4, SLC15A5

## Lysophospholipase, catalytic domain
Genes: PLA2G4A, PLA2G4B, PLA2G4C, PLA2G4D, PLA2G4E, PLA2G4F

## Ribosomal protein S6 kinase II
Genes: RPS6KA1, RPS6KA2, RPS6KA3, RPS6KA4, RPS6KA5, RPS6KA6

## Sodium:neurotransmitter symporter, orphan
Genes: SLC6A15, SLC6A17, SLC6A18, SLC6A19, SLC6A20

## Protein phosphatase 2A, regulatory B subunit, B56
Genes: PPP2R5A, PPP2R5B, PPP2R5C, PPP2R5D, PPP2R5E

## Transcription factor AP-2, C-terminal
Genes: TFAP2A, TFAP2B, TFAP2C, TFAP2D, TFAP2E

## Transcription factor AP-2
Genes: TFAP2A, TFAP2B, TFAP2C, TFAP2D, TFAP2E

## SWIRM domain
Genes: KDM1A, KDM1B, MYSM1, SMARCC1, SMARCC2, TADA2A

## RNA polymerase II transcription factor SIII, subunit A
Genes: LOC101930165, ELOA, ELOA2, ELOA3BP, ELOA3DP

## Domain of unknown function DUF3451
Genes: SCN1A, SCN2A, SCN3A, SCN5A, SCN8A, SCN9A

## Synaptobrevin/Vesicle-associated membrane protein
Genes: VAMP1, VAMP2, VAMP3, VAMP4, VAMP5, VAMP8

## Calmodulin-binding domain
Genes: KCNN1, KCNN2, KCNN3, KCNN4

## Clathrin adaptor, mu subunit
Genes: AP1M1, AP1M2, AP2M1, AP3M1, AP3M2, AP4M1

## Nucleotide-sugar transporter
Genes: SLC35A1, SLC35A2, SLC35A3, SLC35A4, SLC35A5


Collection: InterPro Predicted Protein Domain Annotations
